# DL-Methamphetamine

Organism: Homo sapiens
Source: DSigDB
Evidence: text mining of abstracts

Genes named with it (62):
- HEBP1 (heme binding protein 1): PMID 21264950, 23932974, 21882243, 23933405, 22903344
- GCH1 (GTP cyclohydrolase 1): PMID 22727039, 21979424, 21798282, 23195702, 22329540, 24042092
- ARTN (artemin): PMID 20736000, 21640165, 20616555, 20616555, 23726845, 20201848
- CYREN (cell cycle regulator of NHEJ): PMID 21472808, 24607853, 22047731, 23732871, 22472800, 25035700
- SLC18A2 (solute carrier family 18 member A2): PMID 22638813, 21938414, 24821405, 21190217, 24075974, 21867746
- CASP3 (caspase 3): PMID 21867746, 22445524, 21886561, 24380829, 21453012, 24621335
- OCLN (occludin): PMID 23988027, 24081143, 24081143, 22833424, 21435178, 21803344
- ABCA1 (ATP binding cassette subfamily A member 1): PMID 23069681, 20738755, 24901319, 24901319, 23643986, 23541491
- SLC7A1 (solute carrier family 7 member 1): PMID 19948197, 23438161, 22354084, 22992185, 21848221, 22101517
- GRM5 (glutamate metabotropic receptor 5): PMID 21780181, 21150906, 23861896, 22732517, 23189054, 24327907
- NONO (non-POU domain containing octamer binding): PMID 24102051, 19703479, 20459597, 22234543, 22234543, 22361264
- POMC (proopiomelanocortin): PMID 21833501, 22252103, 21142706, 23913817, 24025783, 24475032
- CEBPZ (CCAAT enhancer binding protein zeta): PMID 20566251, 21789578, 21789578, 21789578, 22174933, 22174933
- SGSM3 (small G protein signaling modulator 3): PMID 23896355, 24102922, 21820053, 19953653, 22808522
- RGPD4 (RANBP2 like and GRIP domain containing 4): PMID 23314019, 22074218, 24973713, 21315744, 21683752
- GRIA1 (glutamate ionotropic receptor AMPA type subunit 1): PMID 23954232, 23603364, 23711322, 24201449, 24201449, 21781114
- CYP2C8 (cytochrome P450 family 2 subfamily C member 8): PMID 22503241, 22211929, 24533129, 20727252, 23361230, 23361230
- MTR (5-methyltetrahydrofolate-homocysteine methyltransferase): PMID 24993186, 19815352, 21277906, 24314908, 23159705, 22564758
- OXTR (oxytocin receptor): PMID 24183790, 23238104, 23238104, 23680573, 23680573
- GPX1 (glutathione peroxidase 1): PMID 23546885, 22354084, 22992185, 23721877, 23541491
- HMOX1 (heme oxygenase 1): PMID 21731535, 21276779, 23932974, 23933405, 23022510
- WASF2 (WASP family member 2): PMID 24916748, 20004662, 22842792, 23130898, 24329709, 20925277
- GRM2 (glutamate metabotropic receptor 2): PMID 21150906, 22479593, 23473878, 23954232, 24559655, 23603364
- BCL2 (BCL2 apoptosis regulator): PMID 22805317, 21886559, 22296958, 20738755, 24621335, 22027180
- IL6 (interleukin 6): PMID 22714667, 24533129, 21276779, 22420994, 21617884, 21617884
- HTR4 (5-hydroxytryptamine receptor 4): PMID 22697313, 21694622, 22001792, 25069251, 22900600, 19747927
- DLX3 (distal-less homeobox 3): PMID 21886586, 21886586, 23892197, 23892197, 20722968
- RYR1 (ryanodine receptor 1): PMID 21446004, 20854431, 21584866, 21584866, 21707617, 21707617
- GFAP (glial fibrillary acidic protein): PMID 22034657, 22115899, 20098750, 20110187, 21886559, 20622144
- TNF (tumor necrosis factor): PMID 22160137, 21867746, 20144878, 21322143, 21882243, 24060491
- ISYNA1 (inositol-3-phosphate synthase 1): PMID 21886581, 20730802, 23583342, 21886582, 22426312, 22837172
- CD4 (CD4 molecule): PMID 23648641, 20932494, 23227154, 24078557, 22930295, 22591364
- SLC25A20 (solute carrier family 25 member 20): PMID 23195702, 20232135, 23280858, 20378129, 20169575, 24140441
- SLC18A1 (solute carrier family 18 member A1): PMID 22638813, 24821405, 20540519, 23417852, 24075974, 22115899
- MAPK3 (mitogen-activated protein kinase 3): PMID 22622821, 24269936, 22530033, 20219155, 20486560, 22369785
- ITIH4 (inter-alpha-trypsin inhibitor heavy chain 4): PMID 23252824, 19917310, 22960458, 24281153, 20188164, 21425912
- CYGB (cytoglobin): PMID 25010982, 23162568, 23640382, 21147046, 20952238, 24113184
- BORA (BORA aurora kinase A activator): PMID 23792022, 21819787, 23968815, 22256617, 20140665, 21412373
- SLC6A3 (solute carrier family 6 member 3): PMID 21780181, 20608774, 22034657, 24314908, 21296093, 20817044
- DDR2 (discoidin domain receptor tyrosine kinase 2): PMID 21592681, 22306241, 21159748, 21333736, 20399770, 23137698
- HTT (huntingtin): PMID 22832817, 21130800, 21423453, 22633984, 18832433, 21669212
- TAAR1 (trace amine associated receptor 1): PMID 20155805, 20155805, 22038157, 22038157, 22079347, 22079347
- PDYN (prodynorphin): PMID 21738744, 20298714, 22150526, 22695044, 21229349
- DRD3 (dopamine receptor D3): PMID 22781742, 24359505, 22279219, 21491142, 24685638
- NR4A2 (nuclear receptor subfamily 4 group A member 2): PMID 21151937, 21547080, 23783774, 21229349, 23562942, 23562942
- ATP8A2 (ATPase phospholipid transporting 8A2): PMID 21624473, 22276218, 21556365, 23084413, 24391134, 23765447
- PROK2 (prokineticin 2): PMID 21886578, 21886578, 21886578, 20576534, 21683752
- MMP9 (matrix metallopeptidase 9): PMID 21425912, 21425912, 23069681, 21166806, 21803344, 21803344
- NRG1 (neuregulin 1): PMID 22850204, 22850204, 20142818, 20142818, 20142818, 19367581
- RNASEH2A (ribonuclease H2 subunit A): PMID 20059987, 22027180, 23643986, 21229349, 22426312
- MAOB (monoamine oxidase B): PMID 22591365, 24438490, 19541843, 19697126, 20714170, 20714170
- PLAU (plasminogen activator, urokinase): PMID 23432945, 21514351, 20399770, 19853012, 22174933, 22174933
- OPRM1 (opioid receptor mu 1): PMID 24217691, 20298714, 20298714, 22150526, 22150526
- IDE (insulin degrading enzyme): PMID 21517846, 21517846, 21901318, 21315744, 22369785, 21236583
- ASPNAT (aspartate N-acetyltransferase): PMID 23633398, 24246274, 20385109, 24559655, 24105954
- CNR1 (cannabinoid receptor 1): PMID 21167256, 20371830, 20371830, 22609048, 22286781, 22286781
- CYCS (cytochrome c, somatic): PMID 23786375, 23975636, 24062016, 23176475, 22174933
- NDOR1 (NADPH dependent diflavin oxidoreductase 1): PMID 21366724, 21584866, 22507692, 23880023, 24239129
- BDNF-AS (BDNF antisense RNA): PMID 21731535, 20736000, 23934209, 24650575, 23567202, 22458544
- TRAPPC9 (trafficking protein particle complex subunit 9): PMID 23029034, 23739178, 23868736, 23868736, 21052928
- RPS19 (ribosomal protein S19): PMID 22032291, 21798282, 21750897, 21088960, 21163294, 22089318
- PER2 (period circadian regulator 2): PMID 21135159, 23106436, 23626822, 24438490, 22390687, 21596611
